Myasthenia Gravis
Homo sapiens, miEAA, HMDD precursor

microRNAs (19):
hsa-mir-122, hsa-mir-139, hsa-mir-140, hsa-mir-145, hsa-mir-146a, hsa-mir-150, hsa-mir-15a, hsa-mir-15b, hsa-mir-181c, hsa-mir-185, hsa-mir-192, hsa-mir-20b, hsa-mir-21, hsa-mir-210, hsa-mir-320a, hsa-mir-324, hsa-mir-4521, hsa-mir-548k, hsa-mir-885
